RNF138 (Homo sapiens): relations recorded in curated interaction databases

RNF138 interacts with ADD1 (BioGRID) [PMID 27684187]; ADRB2 (IntAct) [PMID 32814053]; AK6 (HPRD) [PMID 16713569]; AP2M1 (BioGRID) [PMID 27684187]; APBA1 (BioGRID) [PMID 33961781]; APP (BioGRID) [PMID 21832049]; ARHGAP12 (BioGRID) [PMID 33961781]; ARIH1 (IntAct/BioGRID) [PMID 28514442]; ARPC2 (BioGRID) [PMID 27684187]; BRD4 (BioGRID) [PMID 32416067]; BZW1 (IntAct/BioGRID) [PMID 26186194, 28514442, 33961781]; CAPZB (BioGRID) [PMID 27684187]; CCDC120 (IntAct/BioGRID) [PMID 28514442]; CCDC85A (BioGRID) [PMID 33961781]; CCNF (BioGRID) [PMID 33729478]; CD59 (BioGRID) [PMID 27684187]; CD6 (BioGRID) [PMID 33961781]; CFAP206 (IntAct/BioGRID/HPRD) [PMID 16189514]; COPS5 (IntAct/BioGRID) [PMID 21145461]; COPS6 (IntAct/BioGRID) [PMID 21145461]; COPS8 (IntAct/BioGRID) [PMID 28514442, 33961781]; CPNE2 (IntAct/BioGRID) [PMID 28514442]; CTNNB1 (BioGRID) [PMID 27684187]; CUL3 (BioGRID) [PMID 35563538]; DMWD (IntAct) [PMID 32814053].
RNF138 interacts with DNAAF8 (IntAct/BioGRID) [PMID 28514442, 33961781]; EEF1A1 (BioGRID) [PMID 27195665]; EFEMP2 (IntAct/BioGRID) [PMID 32296183]; EGLN3 (BioGRID) [PMID 26972000]; EIF1AD (BioGRID) [PMID 33961781]; ELAVL1 (BioGRID) [PMID 19322201]; FAM136A (IntAct/BioGRID) [PMID 28514442, 33961781]; FAXC (BioGRID) [PMID 33961781]; FGFR3 (IntAct) [PMID 32814053]; FRYL (IntAct/BioGRID) [PMID 28514442, 33961781]; FXN (IntAct) [PMID 32814053]; GLDC (BioGRID) [PMID 34244482]; GNAI1 (BioGRID) [PMID 27684187]; GNAI2 (BioGRID) [PMID 27684187]; GPR156 (IntAct/BioGRID) [PMID 28514442]; GRIN2C (IntAct) [PMID 32814053]; GRN (IntAct) [PMID 32814053]; GSN (IntAct) [PMID 32814053]; H3C1 (BioGRID) [PMID 32451438]; H3C10 (BioGRID) [PMID 32451438]; H3C11 (BioGRID) [PMID 32451438]; H3C12 (BioGRID) [PMID 32451438]; H3C2 (BioGRID) [PMID 32451438]; H3C3 (BioGRID) [PMID 32451438]; H3C4 (BioGRID) [PMID 32451438].
RNF138 interacts with H3C6 (BioGRID) [PMID 32451438]; H3C7 (BioGRID) [PMID 32451438]; H3C8 (BioGRID) [PMID 32451438]; HDAC1 (BioGRID) [PMID 27195665]; HRAS (IntAct) [PMID 32814053]; HSF2BP (BioGRID) [PMID 33961781]; HTRA2 (IntAct) [PMID 32814053]; ITFG1 (BioGRID) [PMID 25437307]; JMJD6 (IntAct/BioGRID) [PMID 28514442, 33961781]; JPH3 (IntAct) [PMID 32814053]; KIF1B (IntAct) [PMID 32814053]; LEF1 (BioGRID) [PMID 16714285, 27195665]; LMNA (IntAct) [PMID 32814053]; LNX2 (IntAct/BioGRID) [PMID 22493164]; LRRFIP2 (BioGRID) [PMID 27684187]; LYAR (BioGRID) [PMID 27195665]; LYN (BioGRID) [PMID 27684187]; MADD (BioGRID) [PMID 33961781]; MAP3K20 (BioGRID) [PMID 33961781]; MAPK14 (IntAct/BioGRID) [PMID 26186194, 28514442, 33961781]; MCC (BioGRID) [PMID 33961781]; MPDZ (BioGRID) [PMID 33961781]; MPRIP (BioGRID) [PMID 27684187]; NAP1L5 (IntAct/BioGRID) [PMID 26186194, 28514442, 33961781]; NECAB1 (IntAct/BioGRID) [PMID 28514442, 33961781].
RNF138 interacts with NF2 (IntAct) [PMID 32814053]; NHS (BioGRID) [PMID 27684187]; NTAQ1 (IntAct/BioGRID) [PMID 32296183]; PCBP4 (IntAct/BioGRID/HPRD) [PMID 16713569]; PHF8 (BioGRID) [PMID 33961781]; POLE3 (BioGRID) [PMID 33961781]; PPIE (BioGRID) [PMID 27684187]; PPP1R12A (BioGRID) [PMID 27684187]; PPP1R15A (IntAct) [PMID 29109149]; PRICKLE3 (IntAct/BioGRID) [PMID 28514442]; PRKN (IntAct) [PMID 32814053]; PSMB2 (BioGRID) [PMID 32723828]; QKI (IntAct/BioGRID/HPRD) [PMID 16713569]; RAD51D (BioGRID) [PMID 27161866, 27195665]; RAI14 (BioGRID) [PMID 27684187]; RBBP4 (BioGRID) [PMID 27195665]; RBBP8 (BioGRID) [PMID 36010636]; RIGI (BioGRID) [PMID 32513696]; RIPK4 (IntAct/BioGRID) [PMID 26972000]; RNF11 (IntAct) [PMID 32814053]; RNF7 (BioGRID) [PMID 33961781]; RPS3 (BioGRID) [PMID 29371697]; SERINC5 (BioGRID) [PMID 35474067]; SLX4 (IntAct) [PMID 19596235]; SMAD1 (BIND) [PMID 15761153].
RNF138 interacts with SMAD4 (BIND) [PMID 15761153]; SMPDL3B (BioGRID) [PMID 27684187]; SMURF1 (BIND) [PMID 15761153]; SNCA (IntAct) [PMID 32814053]; SPRED1 (IntAct) [PMID 32814053]; SPTAN1 (BioGRID) [PMID 27684187]; TAF9 (IntAct/BioGRID/HPRD) [PMID 16713569]; TARDBP (IntAct) [PMID 32814053]; TCF7L2 (BioGRID) [PMID 16714285]; TGFBR1 (BIND) [PMID 15761153]; TJP3 (BioGRID) [PMID 27684187]; TMOD3 (BioGRID) [PMID 27684187]; TMPO (BioGRID) [PMID 27684187]; TNFRSF1A (IntAct/BioGRID) [PMID 28514442, 33961781]; TP53 (BioGRID) [PMID 32451438]; TRAPPC9 (BioGRID) [PMID 35697692]; TRIM8 (IntAct/BioGRID) [PMID 22493164]; TRPV5 (IntAct/BioGRID) [PMID 26186194, 28514442, 33961781]; TSC1 (IntAct) [PMID 32814053]; TSTD2 (IntAct) [PMID 32296183]; TULP3 (IntAct/BioGRID) [PMID 28514442, 33187986, 33961781]; UBE2D2 (IntAct/BioGRID) [PMID 19549727]; UBE2D4 (IntAct/BioGRID) [PMID 19549727]; UBE2K (IntAct/BioGRID) [PMID 16714285, 19549727, 25416956, 27173435, 28514442, 32296183 and 3 more]; UBE2M (BioGRID) [PMID 28581483].
RNF138 interacts with UBE2W (IntAct/BioGRID) [PMID 19549727]; UBXN7 (BioGRID) [PMID 26389662]; WDR4 (IntAct/BioGRID) [PMID 28514442, 33961781]; XPO1 (BioGRID) [PMID 26673895]; YWHAQ (BioGRID) [PMID 27684187]; ZRANB1 (BioGRID) [PMID 35944360].